Organism: Mus musculus
Source: MSigDB 2026.2.Mm, Mammalian Phenotype Ontology

Members (5):
Apoe, Calca, Kcnk6, Nos3, Stk39

Gene list: MP_ABNORMAL_SYSTEMIC_VASCULAR_RESISTANCE
anomaly in the normal force opposing blood flow in the peripheral blood vessels
Exact source: MP:0004877
